Organism: Mus musculus
Source: miEAA, miRTarBase mature

microRNAs (5):
mmu-miR-3071-5p, mmu-miR-149-5p, mmu-miR-129-2-3p, mmu-miR-760-3p, mmu-miR-129-1-3p

microRNA set: Ecd
